Kinase: MAPK3 (mitogen-activated protein kinase 3)
Species: Homo sapiens
Database: KEA3, STRING.bind library
Content: physical partners from STRING

Interacting proteins (166):
A1BG-AS1 ABL1 ABL2 AGER AGGF1 AGK AGT AGTRAP AKAP9 AP2S1 AP3B1 APBB1IP APP ARAF ARHGAP31 ARR3 ARRB1 ARRB2 ATG7 AXIN1 BCL2L11 BLVRA BRAF CCL11 CCL4
CDC14A CDC14B CDC42 CDK12 CDK13 CDK9 CDKN3 CLCN6 CLTC CLTCL1 CNKSR1 CNKSR2 CSK CXCL12 DHPS DLG1 DLG2 DLG3 DLG4 DUSP23 DUSP9 EDN1 ELK1 ESRP1 F2
F2R FAM114A2 FAM131B FGA FGB FGFR1 FGFR2 FGFR3 FGFR4 FGG FN1 FOXP2 FRK FXR1 FYN GAB2 GRB2 HMGB1 HRAS IER3 IGDCC4 IL17RD IL2 IL2RA IL2RB
IL2RG IQGAP1 IQGAP3 ISG15 ITGA2B ITGB3 JAK1 JAK3 KDM7A KIAA1549 KRAS KSR1 KSR2 LAMTOR2 LAMTOR3 LCK LMNA LRRC4 LRRK1 LRRK2 LYN MAP2K1 MAP2K2 MAP2K3 MAP2K5
MAP2K6 MAPK1 MAPKAPK2 MAPKAPK3 MAPKAPK5 MARK3 MATK MEF2A MEF2B MEF2C MEF2D MPRIP NCKIPSD NFATC1 NRAS OBSCN PAPSS1 PEA15 PHF3 PPP2CA PPP2CB PPP2R1A PPP2R1B PPP2R5B PPP2R5C
PRKCD PRTG PTPDC1 PTPN11 QKI RAC1 RAC2 RAC3 RAF1 RAP1A RAP1B RET RPS6KA2 RPS6KA5 RRAS2 S100A12 S100B SAA1 SDK2 SFN SHC1 SND1 SOS1 SPEG SRC
TEK TENT4A TLN1 TRAK1 TRIM24 TRIO VCL VWF WDR83 YES1 YWHAB YWHAE YWHAG YWHAH YWHAZ ZC3HAV1
